Organism: Homo sapiens
Source: Probes & Drugs

Targets (4):
- CA1 (carbonic anhydrase 1): biochemical pActivity 6.72
- CA12 (carbonic anhydrase 12): biochemical pActivity 7.09
- CA2 (carbonic anhydrase 2): biochemical pActivity 7.1
- CA9 (carbonic anhydrase 9): biochemical pActivity 7.3

Compound: PD218021
